Organism: Homo sapiens
Source: Human Phenotype Ontology gene annotations

Genes with this phenotype in their diseases (1):
- GDF5 (growth differentiation factor 5): brachydactyly type C (OMIM:113100, frequent)

Phenotype: Enlarged epiphysis of the middle phalanx of the 3rd finger
Abnormally large size of the epiphysis located at the proximal end of the middle phalanx of the 3rd finger with respect to age-dependent norms.
Identifier: HP:0009324
Synonyms: Enlarged end part of the middle bone of the middle finger
Parent terms: is a Abnormality of the epiphysis of the middle phalanx of the 3rd finger; is a Enlarged epiphyses of the 3rd finger; is a Enlarged epiphyses of the middle phalanges of the hand
